# male meiosis I

Organism: Caenorhabditis elegans
Source: Gene Ontology annotations
Aspect: biological process
Evidence codes: IBA biological aspect of ancestor

A cell cycle process comprising the steps by which a cell progresses through male meiosis I, the first meiotic division in the male germline.

Genes annotated directly (1):
- meic-1 (Gamma-tubulin complex component): involved in, IBA

Identifier: GO:0007141
Synonyms: male meiosis I nuclear division
Parent terms: is a meiosis I; is a male meiotic nuclear division
